Organism: Homo sapiens
Source: CellMarker 2.0
Tissue: Lymph
Condition: normal

Marker genes (7):
- NFAT: experiment (PMID 34389889)
- HNF1A (HNF1 homeobox A): reported as TCF1; experiment (PMID 34389889)
- LAG3 (lymphocyte activating 3): experiment (PMID 34389889)
- TBX21 (T-box transcription factor 21): experiment (PMID 34389889)
- EOMES (eomesodermin): experiment (PMID 34389889)
- HAVCR2 (hepatitis A virus cellular receptor 2): reported as TIM3; experiment (PMID 34389889)
- PDCD1 (programmed cell death 1): reported as PD1; experiment (PMID 34389889)

Cell type: Exhausted CD8+ T cell, Lymph
Cell Ontology: CL:0000625
Papers: CD8 + T Cells Exhibit an Exhausted Phenotype in Hemophagocytic Lymphohistiocytosis. Journal of clinical immunology 2021 (PMID 34389889)
